Organism: Homo sapiens
Source: MSigDB 2026.2.Hs, Human Phenotype Ontology

Members (11):
ACTA2, CREBBP, DDX6, DMRT2, EP300, KNSTRN, PIK3CD, PLD1, PLXND1, SRSF1, TGFBR2

Set: HP_ABNORMAL_SUBCLAVIAN_ARTERY_MORPHOLOGY
Abnormal subclavian artery morphology. Any anomaly of a subclavian artery. []
Exact source: HP:0031251
